microRNA set: GO0009629 response to gravity
Species: Rattus norvegicus
Database: miEAA, miRWalk GO mature

microRNAs (8):
rno-miR-30a-5p rno-miR-29a-3p rno-miR-290 rno-miR-29c-3p rno-miR-29b-3p rno-miR-24-3p rno-miR-497-5p rno-miR-298-5p
